Neutrophil Nasal Polyp Human
Homo sapiens, Enrichr library CellMarker 2024

Set type: marker genes of a cell type
Resource: http://bio-bigdata.hrbmu.edu.cn/CellMarker/

Genes (13):
- FPR2 (formyl peptide receptor 2)
- FPR1 (formyl peptide receptor 1)
- CSF3 (colony stimulating factor 3)
- CXCL6 (C-X-C motif chemokine ligand 6)
- CXCL3 (C-X-C motif chemokine ligand 3)
- FPR3 (formyl peptide receptor 3)
- FCGR3A (Fc gamma receptor IIIa)
- CSF3R (colony stimulating factor 3 receptor)
- CXCR2 (C-X-C motif chemokine receptor 2)
- CXCL2 (C-X-C motif chemokine ligand 2)
- CXCR1 (C-X-C motif chemokine receptor 1)
- CXCL1 (C-X-C motif chemokine ligand 1)
- VNN2 (vanin 2)
